Stereocilia tip link
Homo sapiens, Enrichr library Jensen COMPARTMENTS

Set type: proteins located in a subcellular compartment
Resource: http://compartments.jensenlab.org/

Genes (11):
ANKS4B, CDH23, CDHR2, CNGA3, ELN, MYO7A, PCDH15, PDZD7, USH1C, USH2A, WHRN
